# alcohol dehydrogenase [NAD(P)+] activity

Organism: Aspergillus nidulans FGSC A4
Source: Gene Ontology annotations
Aspect: molecular function
Evidence codes: IEA electronic annotation

Catalysis of the reaction: an alcohol + NAD(P)+ = an aldehyde or ketone + NAD(P)H + H+.

Genes annotated directly: enables, IEA (4):
- ANIA_10358 (zinc-dependent alcohol dehydrogenase)
- ANIA_05913 (zinc-dependent alcohol dehydrogenase)
- alcB
- ANIA_10667 (uncharacterized protein)

Further genes annotated to more specific terms (61):
- akr1 (putative aldehyde reductase (AKR1))
- alcA
- alcC
- AN2882
- ANIA_00377 (aldo/keto reductase family protein)
- ANIA_00675 (aldo/keto reductase family protein)
- ANIA_00774 (NAD(P)-dependent alcohol dehydrogenase)
- ANIA_00942 (L-arabinitol 4-dehydrogenase ladA)
- ANIA_01679 (uncharacterized protein)
- ANIA_01783 (uncharacterized protein)
- ANIA_01868 (hydroxyacid-oxoacid transhydrogenase)
- ANIA_01890 (uncharacterized protein)
- ANIA_02061 (uncharacterized protein)
- ANIA_02515 (aldo/keto reductase family protein)
- ANIA_02666 (NAD(P)-dependent alcohol dehydrogenase)
- ANIA_02801 (aldo/keto reductase)
- ANIA_02813 (oxidoreductase, short-chain dehydrogenase/reductase family)
- ANIA_02860 (NAD(P)-dependent alcohol dehydrogenase)
- ANIA_03030 (NAD(P)-dependent alcohol dehydrogenase)
- ANIA_03249 (uncharacterized protein)
- ANIA_03305 (short chain dehydrogenase/reductase family protein)
- ANIA_03414 (putative aldo-keto reductase (YakC))
- ANIA_03700 (uncharacterized protein)
- ANIA_04114 (uncharacterized protein)
- ANIA_04336 (L-arabinitol 4-dehydrogenase-like protein ladB)
- ANIA_04726 (putative oxidoreductase)
- ANIA_04829 (aldo/keto reductase)
- ANIA_05109 (aldo/keto reductase)
- ANIA_05178 (alcohol dehydrogenase ADH4)
- ANIA_05234 (iron-containing alcohol dehydrogenase)
- ANIA_05355 (NAD(P)-dependent alcohol dehydrogenase)
- ANIA_05850 (short chain dehydrogenase/reductase family protein)
- ANIA_05986 (putative glycerol dehydrogenase)
- ANIA_06813 (uncharacterized protein)
- ANIA_07339 (uncharacterized protein)
- ANIA_07632 (bifunctional alcohol dehydrogenase/S-(hydroxymethyl)glutathione dehydrogenase)
- ANIA_07708 (aldo/keto reductase family protein)
- ANIA_07954 (uncharacterized protein)
- ANIA_08036 (putative aldo-keto reductase (AKR))
- ANIA_08109 (uncharacterized protein)
- ANIA_08324 (uncharacterized protein)
- ANIA_08552 (L-arabinitol 4-dehydrogenase-like protein ladC)
- ANIA_08603 (uncharacterized protein)
- ANIA_08628 (NAD(P)-dependent alcohol dehydrogenase)
- ANIA_08733 (uncharacterized protein)
- ANIA_08896 (SDR family oxidoreductase)
- ANIA_09051 (uncharacterized protein)
- ANIA_09179 (aldo/keto reductase family protein)
- ANIA_10217 (uncharacterized protein)
- ANIA_10494 (SDR family oxidoreductase)
- ANIA_10499 (aldo/keto reductase)
- ANIA_10514 (uncharacterized protein)
- ANIA_10815 (uncharacterized protein)
- ANIA_11030 (uncharacterized protein)
- ANIA_11177 (NAD(P)-dependent alcohol dehydrogenase)
- asqE
- gcy1 (putative glycerol dehydrogenase Gcy1)
- gldB (D-arabinose 1-dehydrogenase (NAD(P)(+)) gldB)
- pkfC
- xdhA
- xyrA

Identifier: GO:0018455
Parent terms: is a oxidoreductase activity, acting on the CH-OH group of donors, NAD or NADP as acceptor
Child terms with annotated genes: alcohol dehydrogenase (NAD+) activity (21); alcohol dehydrogenase (NADP+) activity (44); 3-methylbutanal reductase [NAD(P)H] activity (4)
